ABC-type bile acid transporter activity
Sus scrofa, Gene Ontology annotations

Enables the transfer of a solute or solutes from one side of a membrane to the other according to the reaction: cholate(in) + ATP + H2O = cholate(out) + ADP + phosphate + H+.

Identifier: GO:0015432
Parent terms: is a bile acid transmembrane transporter activity; is a ATPase-coupled carboxylic acid transmembrane transporter activity; is a ATPase-coupled lipid transmembrane transporter activity; is a ABC-type transporter activity
Aspect: molecular function
Evidence codes: IBA biological aspect of ancestor; IEA electronic annotation

Genes annotated directly (2):
- ABCB11 (ATP binding cassette subfamily B member 11): enables, IBA
- ABCC11 (ATP binding cassette subfamily C member 11): enables, IEA
